# PMC2315691 F1

Organism: Homo sapiens
Source: Enrichr library PFOCR Pathways 2023
Set type: genes read from a pathway figure of a published paper
Resource: https://pfocr.wikipathways.org/

Genes (10):
- C2 (complement C2)
- C3 (complement C3)
- C5 (complement C5)
- CD59 (CD59 molecule (CD59 blood group))
- CD59B
- CFB (complement factor B)
- CR1 (complement C3b/C4b receptor 1 (Knops blood group))
- MASP1 (MBL associated serine protease 1)
- MASP2 (MBL associated serine protease 2)
- TCN1 (transcobalamin 1)

Study: PMC2315691
